Organism: Homo sapiens
Source: Enrichr library Orphanet Augmented 2021
Set type: genes associated with a disease
Resource: http://www.orphadata.org/

Genes (101):
- EIF4G1 (eukaryotic translation initiation factor 4 gamma 1)
- ATAD3A (ATPase family AAA domain containing 3A)
- NUP188 (nucleoporin 188)
- HEATR1 (HEAT repeat containing 1)
- AARS1 (alanyl-tRNA synthetase 1)
- AARS2 (alanyl-tRNA synthetase 2, mitochondrial)
- DHX37 (DEAH-box helicase 37)
- SSRP1 (structure specific recognition protein 1)
- TMEM201 (transmembrane protein 201)
- RECQL4 (RecQ like helicase 4)
- EIF3B (eukaryotic translation initiation factor 3 subunit B)
- USP5 (ubiquitin specific peptidase 5)
- TRAP1 (TNF receptor associated protein 1)
- TARS1 (threonyl-tRNA synthetase 1)
- POP1 (POP1 ribonuclease P/MRP subunit)
- HSPA9 (heat shock protein family A (Hsp70) member 9)
- PDCD11 (programmed cell death 11)
- IPO4 (importin 4)
- PSMD3 (proteasome 26S subunit, non-ATPase 3)
- KLHL11 (kelch like family member 11)
- PFAS (phosphoribosylformylglycinamidine synthase)
- HASPIN (histone H3 associated protein kinase)
- NOL6 (nucleolar protein 6)
- CCDC134 (coiled-coil domain containing 134)
- ZNF324B (zinc finger protein 324B)
- CKAP5 (cytoskeleton associated protein 5)
- FASTKD4 (FASTK mitochondrial RNA regulator 4)
- EARS2 (glutamyl-tRNA synthetase 2, mitochondrial)
- EFTUD2 (elongation factor Tu GTP binding domain containing 2)
- METTL13 (methyltransferase 13, eEF1A N-terminus and K55)
- TWNK (twinkle mtDNA helicase)
- ZNF749 (zinc finger protein 749)
- DDB1 (damage specific DNA binding protein 1)
- LONP1 (lon peptidase 1, mitochondrial)
- HYOU1 (hypoxia up-regulated 1)
- ABCF2 (ATP binding cassette subfamily F member 2)
- NUP205 (nucleoporin 205)
- FEN1 (flap structure-specific endonuclease 1)
- FARSA (phenylalanyl-tRNA synthetase subunit alpha)
- FKBP4 (FKBP prolyl isomerase 4)
- LETM1 (leucine zipper and EF-hand containing transmembrane protein 1)
- DHX30 (DExH-box helicase 30)
- NAT10 (N-acetyltransferase 10)
- KNSTRN (kinetochore localized astrin (SPAG5) binding protein)
- PGAM5 (PGAM family member 5, mitochondrial serine/threonine protein phosphatase)
- AHCY (adenosylhomocysteinase)
- GEMIN5 (gem nuclear organelle associated protein 5)
- CENPO (centromere protein O)
- NLE1 (notchless homolog 1)
- ELAC2 (elaC ribonuclease Z 2)
- SF3B3 (splicing factor 3b subunit 3)
- TNPO3 (transportin 3)
- CLUH (CLUH binding protein of NUMT mRNA)
- DNAJC11 (DnaJ heat shock protein family (Hsp40) member C11)
- RTEL1 (regulator of telomere elongation helicase 1)
- GART (phosphoribosylglycinamide formyltransferase, phosphoribosylglycinamide synthetase, phosphoribosylaminoimidazole synthetase)
- GEMIN4 (gem nuclear organelle associated protein 4)
- PES1 (pescadillo ribosomal biogenesis factor 1)
- URB2 (URB2 ribosome biogenesis homolog)
- RPTOR (regulatory associated protein of MTOR complex 1)
- PRMT5 (protein arginine methyltransferase 5)
- BYSL (bystin like)
- TSR1 (TSR1 ribosome maturation factor)
- LARS2 (leucyl-tRNA synthetase 2, mitochondrial)
- NOC2L (NOC2 like nucleolar associated transcriptional repressor)
- DARS2 (aspartyl-tRNA synthetase 2, mitochondrial)
- BOP1 (BOP1 ribosomal biogenesis factor)
- SMG8 (SMG8 nonsense mediated mRNA decay factor)
- POLR1A (RNA polymerase I subunit A)
- INCENP (inner centromere protein)
- CCT3 (chaperonin containing TCP1 subunit 3)
- TEDC2 (tubulin epsilon and delta complex 2)
- CLPB (ClpB family mitochondrial disaggregase)
- SND1 (staphylococcal nuclease and tudor domain containing 1)
- HMGXB3 (HMG-box containing 3)
- NOP14 (NOP14 nucleolar protein)
- WDR5 (WD repeat domain 5)
- CTPS1 (CTP synthase 1)
- VARS1 (valyl-tRNA synthetase 1)
- SHMT2 (serine hydroxymethyltransferase 2)
- STIP1 (stress induced phosphoprotein 1)
- LMNB2 (lamin B2)
- IARS1 (isoleucyl-tRNA synthetase 1)
- XPO5 (exportin 5)
- MARS2 (methionyl-tRNA synthetase 2, mitochondrial)
- TTI1 (TELO2 interacting protein 1)
- THOP1 (thimet oligopeptidase 1)
- ARMC6 (armadillo repeat containing 6)
- CEP72 (centrosomal protein 72)
- DDX31 (DEAD-box helicase 31)
- EPRS1 (glutamyl-prolyl-tRNA synthetase 1)
- POLR1B (RNA polymerase I subunit B)
- CAD (carbamoyl-phosphate synthetase 2, aspartate transcarbamylase, and dihydroorotase)
- GCN1 (GCN1 activator of EIF2AK4)
- POLR1E (RNA polymerase I subunit E)
- CCT7 (chaperonin containing TCP1 subunit 7)
- NCAPD3 (non-SMC condensin II complex subunit D3)
- WDR4 (WDR4 tRNA N7-guanosine methyltransferase non-catalytic subunit)
- MYBBP1A (MYB binding protein 1a)
- CEP85 (centrosomal protein 85)
- UCK2 (uridine-cytidine kinase 2)

Gene set: 3-methylglutaconic aciduria type 7 ORPHA:445038
